Organism: Mus musculus
Source: miEAA, GO Annotations indirect mature

microRNAs (39):
- mmu-miR-193b-3p
- mmu-miR-3065-5p
- mmu-miR-421-5p
- mmu-miR-1192
- mmu-miR-204-5p
- mmu-miR-105
- mmu-miR-467a-5p
- mmu-miR-290a-5p
- mmu-miR-362-5p
- mmu-miR-26a-5p
- mmu-miR-5125
- mmu-miR-149-5p
- mmu-miR-292a-5p
- mmu-miR-665-3p
- mmu-miR-150-5p
- mmu-miR-5127
- mmu-miR-3473a
- mmu-miR-541-5p
- mmu-miR-882
- mmu-miR-3112-5p
- mmu-miR-290a-3p
- mmu-miR-185-5p
- mmu-miR-129-1-3p
- mmu-miR-129-2-3p
- mmu-miR-380-3p
- mmu-miR-376c-3p
- mmu-miR-376b-3p
- mmu-miR-3087-3p
- mmu-miR-3085-3p
- mmu-miR-3471
- mmu-miR-495-3p
- mmu-miR-125a-5p
- mmu-miR-3064-5p
- mmu-miR-122-5p
- mmu-miR-33-5p
- mmu-miR-193a-3p
- mmu-miR-146a-5p
- mmu-miR-292a-3p
- mmu-miR-3110-5p

microRNA set: positive regulation of NMDA glutamate receptor activity (GO:1904783)
